# OXYCODONE

Organism: Homo sapiens
Source: Harmonizome dataset DGIdb Drug Targets 2026
Set type: drug
Association: protein-drug associations by data aggregation and curation
Measurement: association by data aggregation

An organic heteropentacyclic compound that has formula C18H21NO4. (Chemical Entities of Biological Interest Ontology, CHEBI_7852)

Genes (10):
- MACROD2 (mono-ADP ribosylhydrolase 2)
- RHBDF2 (rhomboid 5 homolog 2)
- WBP2NL (WBP2 N-terminal like)
- SEPTIN3 (septin 3)
- NR1I3 (nuclear receptor subfamily 1 group I member 3)
- OPN4 (opsin 4)
- OPRD1 (opioid receptor delta 1)
- OPRM1 (opioid receptor mu 1)
- OPRK1 (opioid receptor kappa 1)
- CYP2C19 (cytochrome P450 family 2 subfamily C member 19)

Link: https://dgidb.org/results?searchType=drug&searchTerms=OXYCODONE
